Organism: Homo sapiens
Source: TFLink, small-scale evidence

Targets (19):
- AHR (aryl hydrocarbon receptor): chromatin immunoprecipitation assay, inferred by curator [GTRD, TFactS_via_DoRothea, TRRUST]; PMID 27924024, 29087512, 22761861, 11259615
- ALPI (alkaline phosphatase, intestinal): inferred by curator [TFactS_via_DoRothea]; PMID 22761861, 17290010
- ANKRD1 (ankyrin repeat domain 1): chromatin immunoprecipitation assay, inferred by curator [GTRD, TFactS_via_DoRothea]; PMID 22761861, 27924024, 11139470
- BCL2 (BCL2 apoptosis regulator): chromatin immunoprecipitation assay, inferred by curator [GTRD, TRRUST]; PMID 29087512, 27924024, 24739390
- CCN1 (cellular communication network factor 1): chromatin immunoprecipitation assay, inferred by curator [GTRD, TFactS_via_DoRothea]; PMID 22761861, 16616811, 27924024
- CCNG2 (cyclin G2): chromatin immunoprecipitation assay, inferred by curator [GTRD, IntAct_via_DoRothEA]; PMID 21532621, 27924024, 24234451
- CDKN1A (cyclin dependent kinase inhibitor 1A): chromatin immunoprecipitation assay, inferred by curator [GTRD, KEGG_via_DoRothEA, TRRUST]; PMID 10506225, 29087512, 27924024, 27899662
- COL7A1 (collagen type VII alpha 1 chain): chromatin immunoprecipitation assay, inferred by curator [GTRD, TFactS_via_DoRothea]; PMID 22761861, 27924024, 9582342
- GLI1 (GLI family zinc finger 1): chromatin immunoprecipitation assay, inferred by curator [GTRD, TRRUST]; PMID 29087512, 27924024, 24739390
- ITGA11 (integrin subunit alpha 11): inferred by curator [TFactS_via_DoRothea]; PMID 22761861, 19913614
- MET (MET proto-oncogene, receptor tyrosine kinase): chromatin immunoprecipitation assay, inferred by curator [GTRD, TFactS_via_DoRothea]; PMID 27924024, 22761861, 15339794
- NKX2-1 (NK2 homeobox 1): chromatin immunoprecipitation assay, inferred by curator [GTRD, TRRUST]; PMID 29087512, 27924024, 23259454
- SERPINB5 (serpin family B member 5): inferred by curator [TFactS_via_DoRothea]; PMID 22761861, 17204482
- SERPINE1 (serpin family E member 1): chromatin immunoprecipitation assay, inferred by curator [GTRD, KEGG_via_DoRothEA, TFactS_via_DoRothea]; PMID 22761861, 15198928, 27924024, 27899662
- SMAD7 (SMAD family member 7): chromatin immunoprecipitation assay, inferred by curator [FANTOM4_via_DoRothEA, GTRD, KEGG_via_DoRothEA, ReMap, TFactS_via_DoRothea]; PMID 10753944, 29126285, 27899662, 10843994, 10559222, 20211142 and 3 more
- TIMP3 (TIMP metallopeptidase inhibitor 3): chromatin immunoprecipitation assay, inferred by curator [GTRD, TFactS_via_DoRothea]; PMID 22761861, 18471442, 27924024
- TNC (tenascin C): chromatin immunoprecipitation assay, inferred by curator [GTRD, ReMap, TRED]; PMID 29126285, 27924024, 17202159
- TNFRSF11B (TNF receptor superfamily member 11b): chromatin immunoprecipitation assay, inferred by curator [GTRD, TFactS_via_DoRothea]; PMID 22761861, 11451955, 27924024
- VEGFA (vascular endothelial growth factor A): chromatin immunoprecipitation assay, inferred by curator [GTRD, TFactS_via_DoRothea]; PMID 15188178, 18952601, 22761861, 27924024, 11486006

Transcription factor: SMAD2 (SMAD family member 2)
